Organism: Homo sapiens
Source: Rat Genome Database disease ontology annotations
Evidence codes: IAGP association of genotype and phenotype

Genes annotated directly (4):
- GATA6 (GATA binding protein 6): IAGP from ClinVar PMID:25741868
- SRP54 (signal recognition particle 54): IAGP from ClinVar; IAGP from OMIM; IAGP from ClinVar PMID:25741868; 2 more
- SRPRA (SRP receptor subunit alpha): IAGP from ClinVar
- VMA22 (vacuolar ATPase assembly factor VMA22): IAGP from ClinVar PMID:25741868

Disease: severe congenital neutropenia 8
An autosomal dominant severe congenital neutropenia characterized by decreased neutrophils and onset of recurrent bacterial infections in early infancy that has material basis in heterozygous mutation in the SRP54 gene on chromosome 14q13.2.
Identifier: DOID:0112135
Synonyms: autosomal dominant severe congenital neutropenia 8 with or without pancreatic dysfunction and/or neurological abnormalities; SCN8; SDSL; severe congenital neutropenia 8, autosomal dominant, with or without pancreatic dysfunction and/or neurologic abnormalities; severe congenital neutropenia, autosomal dominant 8; Shwachman-Diamond syndrome-like
Parent terms: is a autosomal dominant severe congenital neutropenia
